# ATP:3'-cytidine-cytidine-tRNA adenylyltransferase activity

Organism: Candida albicans SC5314
Source: Gene Ontology annotations
Aspect: molecular function
Evidence codes: IBA biological aspect of ancestor

Catalysis of the reaction: a tRNA with a 3' CC end + ATP = a tRNA with a 3' CCA end + diphosphate.

Genes annotated directly (1):
- CAALFM_C400880WA (tRNA adenylyltransferase): enables, IBA

Identifier: GO:0052929
Synonyms: ATP:3'-CC-tRNA adenylyltransferase activity
Parent terms: is a adenylyltransferase activity; is a catalytic activity, acting on a tRNA
